# chemical compound accumulation: decreased (sphinganine 1-phosphate)

Organism: Saccharomyces cerevisiae S288C
Source: Saccharomyces Genome Database phenotype annotations

Genes whose perturbation gives this phenotype (1):
- SCH9 (serine/threonine protein kinase SCH9): null, classical genetics, mitochondrial dihydrosphingosine-1-phosphate levels decreased relative to wild-type PMID:29496584

Parent terms: is a chemical compound accumulation: decreased
